ZNF101 (zinc finger protein 101)
Homo sapiens, ChEA3 tissue library, colon

Content: genes co-expressed with the factor in samples of this tissue

Co-expressed genes (300):
RP11-307A17.2, MYLK3, ORAI2, ZBTB8B, ZNF26, CNR2, ZNF382, RPS6KA5, SLC35E3, KLRD1, CCDC122, ZNF383, ZSCAN30, SAG, CFAP74, SSTR2, C5AR2, FAM228B, SHISA9, ZNF445, MTO1, CYP4F8, SLC36A2, HELB, TMEM192,
PGBD4, ZNF793, CYB5R5, ZNF506, FAM227A, ZNF891, P2RX5-TAX1BP3, INTU, CLN5, WDPCP, ZNF562, HTN1, KYNU, HNRNPA1P54, ZFP14, ZNF766, RP11-169L17.3, TSPAN10, FTO, ZNF527, NANOG, ATXN3, RP5-1000K24.2, TTC7B, PARP15,
ADAM32, ZNF850, CFAP251, USP8, CFAP97D1, CACNA1A, CCDC144A, FAM241A, MORN3, GABPB2, AP4S1, ASB3, ACBD7, CCDC125, METTL21A, RAD51D, ZNF8, RHD, MCF2L2, WDR31, ZNF431, KCNB1, ZNF426, FRK, CACNG8,
OLA1P3, ZNF554, CFAP92, RP11-77H9.1, CA5A, ATP6V0A2, RIPPLY3, KIR3DX1, HTN3, KIAA1328, KIF6, CEACAM22P, TMEM212, RNF115, ZNF713, NEDD4, MIPOL1, NPFFR1, RP11-586D19.1, LDHAL6CP, PCDHA4, DMC1, SCD5, SEC14L6, WTIP,
BEND2, MLANA, SLC19A4P, ZBTB8A, ZNF726, ZNF774, ADAMTSL3, CTC-539A10.7, RPAP2, CRX, TRIM73, TRMT9B, TCTN1, SCAND2P, FAM221A, TMEM213, ST3GAL2, ZNF791, CA5B, CYSLTR1, TRIM72, TNFRSF9, SLC7A14, TOGARAM2, TP63,
TCAF2, FGF13, OR7D2, ADGRD2, CCL16, AC110926.4, PLA2G2C, PKD1L2, FAM153CP, TERB1, ZNF347, TCF23, PLEKHD1, RP11-58E21.1, ZNF37BP, CFLAR, CYP1A2, CCDC30, SLC26A8, RILPL1, RP11-624J6.2, WHAMMP3, YWHAQP5, CTD-2521M24.4, OPA3,
C2orf81, LRCH3, TMEM116, SRD5A1, CYP3A43, CFAP69, MORC4, ZNF419, ZKSCAN3, TMEM45A, ZFP42, SLC4A8, RILPL2, CA6, KIAA2012, EYS, AGO3, AP006285.1, AP006285.2, CYP46A1, CSMD3, ODF2L, ORC4, GALR1, TMEM78,
OPRM1, SLC1A6, YIPF4, CCDC38, LCLAT1, NUGGC, AP002962.1, ZNF826P, SLFN12L, FAM186A, DENND2C, MPV17L, SFXN2, CIMIP5, C2orf92, BSND, S100PBP, FRRS1L, SZT2, ZNF665, SCART1, EFCAB6, UNC80, ZYG11A, AP1M1,
AS3MT, CPAMD8, AC073333.1, ZNF667, ZNF765, KCNG4, SPTLC3, SLC25A45, PPIAL4G, C8orf34, ZNF788P, MED28, FAM74A4, DNAL1, RNF125, ALPK1, STK33, XRCC2, RP11-266L9.1, MAB21L3, ZNF675, ZNF333, ZC3H11D, SLC36A3, NME7,
LRRC57, ZNF716, ZNF829, ZNF225, ZNF99, ASPA, ZNF500, TPH2, AC009060.1, TPTE2P2, LIN28A, ARL10, FAM221B, RP11-483G21.3, CFAP107, PLEKHA5, SVOP, RBM22P2, FLG2, AC017081.1, AC017081.3, KCNA7, ASB18, MTRFR, GLB1L3,
FBXO15, C15orf40, RP11-74M13.4, TMPRSS11B, KLF8, LYRM7, MGAT4C, AL023806.1, TRIM41, TAF8, C3orf62, DRAXIN, LYRM4, SPATA6L, ERVW-1, PUS7L, PGBD2, SV2B, TMC2, ARHGAP28, SLC4A5, GTF2IP7, CRPPA, TRAPPC2, NOS2P3,
ZNF493, POU5F2, ZNF385C, RP11-111M22.2, AACS, RP11-809N15.3, AC008132.13, ZDHHC15, CATSPER2, NPAP1, MDM4, TEX9, RGSL1, ACOXL, DRC8, CHRNB4, RNF222, IQCF3, CSPG4P12, PRND, RP11-231P20.2, NKAP, C2CD3, NANOGP1, MYCBPAP
